Transcription factor: ZNF627 (zinc finger protein 627)
Species: Homo sapiens
Database: ChEA3, ARCHS4 co-expression library
Content: the 300 genes whose expression follows the factor's most closely across public RNA-seq samples

Co-expressed genes (300):
TUBA1A, ZNF91, MLLT11, NREP, GSTA4, SOX11, FNBP1L, WSB1, TUBB2B, CRMP1, SSBP2, TUBB3, ATAT1, STMN1, CXADR, JPT1, MAGED1, MINK1, PCDHB2, YWHAQ, SRP9, UPF1, PPP6R1, U2AF2, TLN1,
FZD3, HSDL1, MAGED2, MARCHF6, ST8SIA2, DCC, MAGED4B, MAGED4, KLHL7, GNG2, FAM120A, DPYSL5, ARRDC3, SZRD1, CAPNS1, RUFY3, HDAC2, MYH9, FEZ1, LRRC49, WNK3, ATXN7L3, MORN4, HNRNPL, CTDNEP1,
CHMP4B, INA, PPP1R9B, SOX4, INPPL1, NOP9, HDGF, NACC1, HNRNPUL1, KIR2DS5, ZC2HC1A, EIF1B, FXYD6, TUBB2A, BLCAP, BEX4, SUPT6H, RO60, ARF3, ZNF738, MGAT4B, TLE5, NUCB1, PRPF19, TTC3,
RAB1B, CCDC90B, WDR1, MOGS, EHBP1L1, DAZAP1, TMEM259, SNRNP70, NFE2L1, BTF3L4, EIF4G1, INTS1, RCN2, ZNF138, PRRC2A, RAB35, TAGLN3, ISY1-RAB43, CLUH, INF2, CSNK1G2, PBX2, ZNF598, PRKACA, PRKCSH,
ANXA11, ELAVL4, ZNF254, SF1, LAMP1, PCNX3, PPP1R12C, TMSB15B, FLII, CD200, PLEKHM2, ZBTB7B, HNRNPUL2-BSCL2, CSRNP3, PTPRO, MKRN3, BAG6, TMEM35A, FAM110B, TMSB15A, ACTN4, DNM2, TMEM169, FBRS, ZDHHC5,
AKT1, SRRM2, GANAB, ZDHHC15, KIF1C, ARHGDIA, NELFB, SBF1, CIC, DRAXIN, MAP2, ATXN7L3B, TAOK2, HNRNPUL2, ZNF260, MAGEH1, LRRC59, PJA1, TERF2IP, SEPTIN9, MYO1C, RAD23B, MPRIP, DNAJC18, DVL1,
H3-3B, ANKRD46, ZNF610, SCAF1, UBE2E3, CENPB, LASP1, PAFAH1B3, ERF, SDF4, PFN2, SBNO2, IP6K2, IRAK1, BLTP2, GNAI2, SART1, ABHD17A, CDH2, RAB5C, MAP1B, GNB1, ZNF292, RBM4B, RRBP1,
NUDT11, ZNF713, SANBR, SKI, NOVA1, PNPLA6, ESRRA, DPYSL2, LRP10, PGAP6, MARK2, TRIM36, RTN1, REEP1, ZC3H7B, TCEAL7, SF3A1, ZNF677, LENG8, CTNNA2, PPP3R1, KLF16, ZNF626, ACTN1, MSN,
RNFT2, CEP170, ACIN1, RAPGEF1, ERGIC1, ZNF737, TRO, RPS6KA4, TRAF7, SH3BP5L, ZNF253, PGAP1, ELF4, ZNF195, NOMO2, ZNF865, TFE3, ANAPC2, MTF2, ZNF124, CLASP2, ZNF568, ATP1A1, GLYR1, BCL9L,
GET1, GRK2, IFT81, REXO1, MTSS1, HIRA, GATAD2A, GDAP1, MORF4L1, MAFK, ZDHHC8, FGD4, MACROH2A2, MFN2, CAPN15, ZMIZ2, ZNF708, P4HB, MAPK10, KLHL9, TCF23, ATL1, TAF7, GRK6, PPP5D1P,
PIEZO1, PRR12, IGF2R, KDM5C, GNB2, ARAP1, TMTC4, OGFR, ATP5F1A, DNAJC5, ZNF772, APH1A, MRFAP1L1, PXN, MAPKAPK2, YBX1, HSBP1, CARM1, MPPED2, KLF13, ARFGAP1, UBTF, GSK3A, ZNF891, PTPA,
VBP1, FURIN, LARP1, MRPL42, GRINA, BEX1, ZNF43, TAP2, PNMA1, FLNA, INO80E, JAKMIP2, MSMO1, WDTC1, MYO9B, SMG5, THAP6, BSCL2, SCRIB, PIP5K1C, PAPSS1, MAP3K13, CHPF2, PKN1, PTBP2
